UDP phosphatase activity
Candidozyma auris, Gene Ontology annotations

Catalysis of the reaction: UDP + H2O = UMP + phosphate.

Identifier: GO:0045134
Synonyms: UDP phosphohydrolase activity; uridine-diphosphatase activity
Parent terms: is a nucleoside diphosphate phosphatase activity
Aspect: molecular function
Evidence codes: IEA electronic annotation

Genes annotated directly (1):
- B9J08_000912: enables, IEA
